Disease: Bardet-Biedl syndrome 20
Species: Homo sapiens
Database: GenCC gene-disease validity submissions
Identifier: MONDO:0023670

Genes (1):
- IFT172 (intraflagellar transport 172): strong (autosomal recessive, Labcorp Genetics (formerly Invitae)) PMID:25168386 PMID:26763875
